NONHSAG048474
Homo sapiens, miEAA, NPInter mature

microRNAs (9):
- hsa-miR-5590-3p
- hsa-miR-219a-5p
- hsa-miR-218-1-3p
- hsa-miR-142-3p
- hsa-miR-708-3p
- hsa-miR-4782-5p
- hsa-miR-140-3p
- hsa-miR-494-3p
- hsa-miR-129-5p
